Organism: Escherichia coli K-12
Source: Gene Ontology annotations
Aspect: biological process
Evidence codes: IBA biological aspect of ancestor; IDA direct assay; IEA electronic annotation; NAS non-traceable author statement

Genes annotated directly (8):
- dam (DNA adenine methyltransferase): involved in, IEA
- hsdS (type I restriction enzyme EcoKI specificity subunit): involved in, IDA PMID:9033396; IBA
- yfdM (putative methyltransferase YfdM): involved in, IEA
- mrr (Type IV methyl-directed restriction enzyme EcoKMrr): involved in, IEA
- hsdR (type I restriction enzyme EcoKI endonuclease subunit): involved in, IDA PMID:9033396; IBA
- hsdM (type I restriction enzyme EcoKI methylase subunit): involved in, IDA PMID:9033396; IBA
- mcrC (Type IV methyl-directed restriction enzyme EcoKMcrBC subunit): involved in, NAS PMID:23990325; IEA
- mcrB (5-methylcytosine-specific restriction enzyme subunit McrB;mcrB-S): involved in, NAS PMID:23990325

Complexes and other annotated entities (2):
- McrBC 5-methylcytosine-specific restriction endonuclease complex: involved in, NAS PMID:23990325
- Type I restriction-modification EcoKI complex: involved in, IDA PMID:9033396

GO term: DNA restriction-modification system
A defense process found in many bacteria and archaea that protects the organism from invading foreign DNA by cleaving it with a restriction endonuclease. The organism's own DNA is protected by methylation of a specific nucleotide, which occurs immediately following replication, in the same target site as the restriction enzyme.
Identifier: GO:0009307
Parent terms: is a DNA modification; is a clearance of foreign intracellular DNA
